# PMC7838852 F1

Organism: Homo sapiens
Source: Enrichr library PFOCR Pathways 2023
Set type: genes read from a pathway figure of a published paper
Resource: https://pfocr.wikipathways.org/

Genes (10):
DUSP1, MAK, MAP2K3, MAP2K6, MAPK12, MAPK13, MAPK14, TAB1, TYR, ZAP70

Study: PMC7838852
